LEPR (Homo sapiens): relations recorded in MSigDB transcription factor motif sets

LEPR has its expression controlled by CDX2; ELK1; GATA6; SP1.